Organism: Gallus gallus
Source: Gene Ontology annotations
Aspect: biological process
Evidence codes: IEA electronic annotation

Genes annotated directly (3):
- MTG1 (mitochondrial ribosome associated GTPase 1): involved in, IEA
- FTO (FTO, alpha-ketoglutarate dependent dioxygenase): involved in, IEA
- MTG2 (mitochondrial ribosome associated GTPase 2): involved in, IEA

Further genes annotated to more specific terms (2):
- PHOX2B (paired like homeobox 2b)
- TSHZ3 (teashirt zinc finger homeobox 3)

GO term: regulation of respiratory system process
Any process that modulates the frequency, rate or extent of a respiratory system process, an organ system process carried out by any of the organs or tissues of the respiratory system.
Identifier: GO:0044065
Parent terms: is a regulation of respiratory gaseous exchange; is a regulation of system process
Regulates: regulates respiratory system process
Child terms with annotated genes: regulation of respiratory gaseous exchange by nervous system process (2)
